Organism: Xenopus tropicalis
Source: Gene Ontology annotations
Aspect: molecular function
Evidence codes: IBA biological aspect of ancestor

Genes annotated directly (3):
- drd1: enables, IBA
- drd5: enables, IBA
- LOC100490372 (octopamine receptor): enables, IBA

GO term: dopamine neurotransmitter receptor activity, coupled via Gs
Combining with the neurotransmitter dopamine and activating adenylate cyclase via coupling to Gs to initiate a change in cell activity.
Identifier: GO:0001588
Parent terms: is a dopamine neurotransmitter receptor activity
